Organism: Homo sapiens
Source: Enrichr library Jensen COMPARTMENTS
Set type: proteins located in a subcellular compartment
Resource: http://compartments.jensenlab.org/

Genes (72):
A1BG, A2M, ACTN1, ACTN2, ACTN4, AHSG, ALB, ALDOA, APLP2, APP, CD36, CD9, CFD, CLU, CYB5R1, EGF, F13A1, F5, F8, FGA, FGB, FGG, FN1, GAS6, HGF,
HRG, IGF1, IGF2, ISLR, ITGA2B, ITGB3, KNG1, LEFTY2, MMRN1, ORM1, ORM2, PCDH7, PDGFA, PDGFB, PF4, PHACTR2, PLG, PPBP, PROS1, QSOX1, SELP, SERPINA3, SERPINA5, SERPINE1, SERPINE2,
SERPINF2, SERPING1, SPARC, SRGN, STXBP1, STXBP3, TGFB1, TGFB2, TGFB3, THBS1, THBS2, TIMP1, TMSB4X, TMX3, TREML1, VAMP7, VEGFA, VEGFB, VEGFC, VEGFD, VPS33B, VWF

Gene set: Platelet alpha granule
